GO term: type 1 neuromedin U receptor binding
Species: Macaca mulatta
Database: Gene Ontology annotations
Description: Binding to a type 1 neuromedin U receptor.
Identifier: GO:0031839
Parent terms: is a neuromedin U receptor binding
Aspect: molecular function
Evidence codes: IEA electronic annotation

Genes annotated directly (1):
- NMU (neuromedin U): enables, IEA
